Drug targets in DrugBank (Homo sapiens), drug, status and target genes

Bafilomycin B1 (experimental): ATP6V1A
4-(2-Aminoethyl)Benzenesulfonyl Fluoride (experimental): ATP6V1B2, GAPDH
Gallium nitrate (approved): ATP6V1B2, IL1B, RRM2
Thonzonium (approved): ATP6V1C1
Berzosertib (status not stated): ATR
Ceralasertib (status not stated): ATR
Elimusertib (status not stated): ATR
1-(5-{2-[(1-methyl-1H-pyrazolo[4,3-d]pyrimidin-7-yl)amino]ethyl}-1,3-thiazol-2-yl)-3-[3-(trifluoromethyl)phenyl]urea (experimental): AURKA
1-{5-[2-(thieno[3,2-d]pyrimidin-4-ylamino)ethyl]-1,3-thiazol-2-yl}-3-[3-(trifluoromethyl)phenyl]urea (experimental): AURKA
2-(1H-pyrazol-3-yl)-1H-benzimidazole (experimental): AURKA
AKI-001 (experimental): AURKA
Alisertib (status not stated): AURKA
ENMD-981693 (status not stated): AURKA
Erbumine (status not stated): AURKA
MLN8054 (status not stated): AURKA
N-[3-(1H-BENZIMIDAZOL-2-YL)-1H-PYRAZOL-4-YL]BENZAMIDE (experimental): AURKA, CDK2
N-butyl-3-{[6-(9H-purin-6-ylamino)hexanoyl]amino}benzamide (experimental): AURKA
AT9283 (status not stated): AURKB, AURKA
Cenisertib (status not stated): AURKB, AURKA
MK-5108 (status not stated): AURKB, AURKA
PF-03814735 (status not stated): AURKB, AURKA
TAK-901 (status not stated): AURKB, BAX
AMG-900 (status not stated): AURKC, AURKB, AURKA
Danusertib (status not stated): AURKC, AURKB, AURKA
Ilorasertib (status not stated): AURKC, AURKB, AURKA
N-{3-[(4-{[3-(TRIFLUOROMETHYL)PHENYL]AMINO}PYRIMIDIN-2-YL)AMINO]PHENYL}CYCLOPROPANECARBOXAMIDE (experimental): AURKC, AURKA
SNS-314 (status not stated): AURKC, AURKB, AURKA
Atosiban (approved): AVPR1A, OXTR, AVPR1B, AVPR2
Balovaptan (status not stated): AVPR1A
Conivaptan (approved): AVPR1A, AVPR2
Desmopressin (approved): AVPR1A, OXTR, AVPR1B, AVPR2
Felypressin (experimental): AVPR1A
Lypressin (approved): AVPR1A, AVPR1B, AVPR2
Nelivaptan (status not stated): AVPR1A, OXTR, AVPR1B, AVPR2
Oxytocin (approved): AVPR1A, OXTR, AVPR1B, AVPR2
PH-284 (status not stated): AVPR1A, AVPR1B
Pecavaptan (status not stated): AVPR1A, AVPR2
Relcovaptan (status not stated): AVPR1A, OXTR
SRX-246 (status not stated): AVPR1A
Selepressin (status not stated): AVPR1A
